Choroideremia
Homo sapiens, Rat Genome Database disease ontology annotations

An X chromosome-linked abnormality characterized by atrophy of the choroid and degeneration of the retinal pigment epithelium causing night blindness.

Identifier: DOID:9821
Synonyms: CHM; choroideremias; progressive choroidal atrophy; progressive tapetochoroidal dystrophies; progressive tapetochoroidal dystrophy; TCD
Parent terms: is a X-linked monogenic disease; is a choroid disease; is a retinal degeneration; is a Hereditary Eye Diseases
Evidence codes: EXP inferred from experiment; IAGP association of genotype and phenotype; ISS sequence or structural similarity

Genes annotated directly (3):
- TOPORS (TOP1 binding arginine/serine rich protein, E3 ubiquitin ligase): IAGP from ClinVar PMID:25741868
- CHM (CHM Rab escort protein): EXP from CTD; IAGP from ClinVar; IAGP from OMIM; 13 more
- PRPH2 (peripherin 2): IAGP from ClinVar PMID:11139241; IAGP from ClinVar PMID:25741868
